# ichthyosis

Organism: Mus musculus
Source: Alliance of Genome Resources disease annotations
Evidence codes: IEA electronic annotation

A skin disease characterized by drying and scaling of skin with the accumulation of thick scales and cracks that may be painful or bleed.

Associated genes (9):
- Abhd4 (abhydrolase domain containing 4): implicated via orthology, IEA based on ICT1 (Sce)
- Abhd5 (abhydrolase domain containing 5): implicated via orthology, IEA based on ICT1 (Sce)
- Asprv1 (aspartic peptidase, retroviral-like 1): implicated via orthology, IEA based on ASPRV1 (Hsa)
- Elovl1 (ELOVL fatty acid elongase 1): implicated via orthology, IEA based on ELOVL1 (Hsa)
- Igfbp3 (insulin-like growth factor binding protein 3): marker via orthology, IEA based on IGFBP3 (Hsa)
- Klk11 (kallikrein related-peptidase 11): implicated via orthology, IEA based on KLK11 (Hsa)
- Krt2 (keratin 2): implicated via orthology, IEA based on KRT2 (Hsa)
- Mdm2 (MDM2 proto-oncogene): implicated via orthology, IEA based on Mdm2 (Rno) | marker via orthology, IEA based on MDM2 (Hsa)
- Slc27a4 (solute carrier family 27 (fatty acid transporter), member 4): implicated via orthology, IEA based on SLC27A4 (Hsa)

Further genes annotated to more specific terms (44):
Abca12 Acsl3 Acsl4 Aldh3a1 Aldh3a2 Aldh3b1 Aldh3b2 Aldh3b3 Alox12b Aloxe3 Casp14 Cers3 Cst6 Cyp4f39 Ercc2 Gba1 Gjb2 Gnpnat1 Jup Klk5 Krt1 Krt10 Lbr Lipn Lrp1
Mbtps2 Nipal4 Nsdhl Orai1 Phgdh Piga Pigl Pnpla1 Pnpla2 Pnpla3 Pnpla5 Prss8 Sdr9c7 Spink5 St14 Stim1 Sts Sult2b1 Tgm1

Identifier: DOID:1697
Synonyms: ichthyoses; non-syndromic ichthyosis; xeroderma; xerodermas
Parent terms: is a keratosis; is a Skin Abnormalities; is a Infant, Newborn, Diseases
Child terms with annotated genes: Stormorken syndrome (2); autosomal recessive congenital ichthyosis (27); bullous congenital ichthyosiform erythroderma (1); Neu-Laxova syndrome 1 (1); keratosis pilaris atrophicans (3); photosensitive trichothiodystrophy 1 (1); CHIME syndrome (1); Sjogren-Larsson syndrome (7); X-linked ichthyosis (1); ichthyosis vulgaris (1); epidermolytic hyperkeratosis (3); IFAP Syndrome (1); Keratitis-Ichthyosis-Deafness Syndrome (1)
